# MEF2A GM12878 HG19

Organism: Homo sapiens
Source: ChEA3, ENCODE ChIP-seq library
Content: genes bound by the factor in one ENCODE ChIP-seq experiment

Putative targets (872):
HNRNPUL1, METTL21A, TMEM156, IL23R, EPC1, MIR339, DOCK10, LPXN, ACKR3, SLC1A4, TSPOAP1, ZFP36L2, IRF2BP2, LIMD1, RAP2B, STAM2, H4C16, HSP90AB1, HMGA1, ST8SIA4, MIR142, APOM, RBMS3, STK38L, VASP,
RAD52, NBN, MIR17HG, H2BC11, RNF19A, SKIL, SYTL3, MIR3190, RHOG, KCNQ5, ARFRP1, MYOF, CPPED1, ZFAT, CD5L, PSMA6, CD53, GLT8D1, SSBP2, ZNF236, SPAG6, IQSEC1, GRIK4, PNRC2, TRIP4,
LNPEP, VPS36, PNRC1, CDH17, NIP7, AKR1B1, CCNC, ZBTB17, TP53INP1, MED23, RPS6, LINC00426, JUND, PARP2, GBA1, C2CD5, GFI1, COG4, HELQ, MS4A7, TNFSF14, S1PR1, TSGA10, MDC1, MELTF-AS1,
POLG2, S100A7A, YARS1, CD74, RGL2, SLC39A13, SH2B3, SNORD12C, MKKS, SCARNA16, TMEM242, ARL5B, TIPARP-AS1, PIGL, TOB2, PAXIP1, MBNL1, WDR54, ZSWIM6, ZNF24, FRG1, BMS1, MAP3K5, SNORD43, RHOH,
CUEDC1, KMO, MIR3188, RAB4B-EGLN2, SPCS1, HSDL2, PHB2, NOD2, ZGPAT, PRELID3A, OXR1, SLC31A1, HNRNPK, TRNAU1AP, MIR620, NDUFS7, CCNL1, AKR1B15, NIBAN3, COX18, MIR1207, CD48, BCAS4, DAZL, BANK1,
ZNRF1, MIR1204, TLCD1, MKNK2, MIR4521, P2RY8, PCBD2, YJEFN3, SNORD12B, ITGAL, CCAR2, ZNRD2, MIR548Z, VPS72, NCF4, SLC20A1, PLAGL2, CNPY3, MIR155HG, ARID3B, ZNF410, DENR, FLI1, CPNE3, TFRC,
CHD3, BPNT1, PHTF2, CCDC141, IL3RA, ITGB1, ACY3, SYNPO2L, LMNB1, GJA3, CCR9, IL21R, H4C6, MIR548C, EP300, BIRC3, ACTB, RFFL, H2AC12, AKAP11, ARL6IP5, KSR1, KAT7, CCL3, CBLB,
JUN, NIBAN1, RPS3A, ZNFX1, HCST, MEPCE, PMAIP1, DNAJA1, DUS1L, MIR3652, PLD4, LINC00339, MTIF2, NUDT5, ERRFI1, ARID5B, POLR2A, TBL1X, REL, SPRY2, HSPB1, GPR55, TNFRSF17, MIA, KIAA0232,
TMEM79, MIR3945, CCT4, PEX3, ZCWPW1, SNHG3, DENND4B, FNBP4, PHF24, ERLEC1, SNORD101, NIF3L1, TBL1XR1, PRKAB2, MEIG1, RBM17, MIR20A, MUS81, NRON, CDK14, HSP90B1, RNU11, MYO1G, NAT10, GPX4,
CD101, AKAP13, CLDN12, IKZF3, CDK19, IQGAP2, TLR1, KMT2E, UTP3, AKAP5, RPL15, MIR4462, ZNF165, MIR17, RHOB, NSMCE3, AARS1, SNHG20, PANK3, DRAP1, ZC3H6, PLEKHG2, SAV1, SPATA4, MIR3143,
LSP1, SNORD12, FAM184A, ZNRF2, ESR1, MGAT4B, ZC3H12C, CD70, RUNX1, SNX5, PSMD3, IL17A, H1-2, PSIP1, CDK12, ARPC5L, NUF2, HUS1, IER2, MYH9, ADAT2, H1-4, IL12A, DHX33, ANKRD33B,
TMEM277P, RAB43, MIR365A, CD274, CSDE1, H2AC6, ADGRG5, GEMIN8, CHRAC1, PATZ1, KLF7, KLHL6, BARD1, RMI1, ARHGAP17, DUSP22, ATP6V0CP3, EEF1A1, POLE3, AGBL5, LY9, SLC25A13, SF3B3, TNFRSF13C, H2BC4,
ATAD2B, SLC2A5, EPHB2, ANAPC13, MIR1281, RPS20, PDS5B, TLN2, SNAPC5, DNASE1L3, COPS4, BEND6, COPS7B, CIITA, CDV3, TOR1AIP1, NUB1, TCF3, MIRLET7I, NFKBIA, ZBED5, DYRK1A, MIR663A, MRPL24, CDC123,
POLR3E, TRIM33, HAX1, AKIRIN2, RHOT2, SETBP1, SP140, SPTLC3, GPR18, WHAMM, TP63, EMG1, ADNP, KCTD5, HDAC5, TXLNB, ARID2, OFD1, TRAPPC2, RBSN, NPLOC4, DDN, MIR4513, SELPLG, TARS2,
MYB, STX4, TPK1, DNTTIP2, KLF11, UHRF2, STAB2, TBC1D25, SPAG5-AS1, ZFP91-CNTF, GLIPR1L2, GLS, SNORA80B, IPO4, DENND5A, RCOR1, H4C2, H2AC11, MS4A1, H4C5, RNU12, PPFIBP2, SNORA67, NFKBIZ, LAMP3,
NCRUPAR, LYN, TAF1C, ZFAS1, IPCEF1, ATF3, ALKBH8, HNRNPA1L2, LAT2, TXNIP, ARL8B, PCM1, MATR3, NACC1, RUNX3, MIR4638, PIK3CG, PLA1A, CENPU, FMNL3, KLF6, RIIAD1, NEURL2, ERLIN2, ABHD3,
TMEM131, CTNNB1, SUCLG2, RPS12, ARHGEF12, WBP4, MALAT1, NR4A3, PER1, SYT11, VTRNA1-1, ZCCHC4, DIAPH1, CAMK2D, MDM4, MIR4659B, NCOA2, SFT2D3, ITPR1, CLTC, SLC9A1, JUNB, CCDC47, RAPGEF6, DUSP28,
ASCC1, CMAHP, DDX18, AFF3, DTWD1, FSD2, ZER1, DOT1L, MAN2C1, DRG2, H2BC5, RGS1, EIF4ENIF1, PMCH, RO60, ETV6, RCC1, RTTN, TMSB4X, LAMP1, H2BC12, EIF4A2, AP4B1, MIR638, ELK3,
BHLHE40, SRSF7, LY86, NKAPP1, DHFR2, NME1, MIR4493, ISG15, ZNF275, RPL38, KLF2, INO80B-WBP1, MIR4285, AP3M2, SMG9, CTSC, TOMM40L, FRA10AC1, DUSP8, SPATA2, NMT1, ABCB4, ZNF85, TREM1, ZFAND5,
MIR4736, SMG5, S100PBP, CD200R1, RPL24, FAABTP, DHRS13, POLDIP3, STX16, ASB2, DENND4A, AGPAT5, CTSA, CCDC59, MIR21, AP4E1, STAT1, NAPSA, MAP1LC3B2, PSMD11, XIRP1, CLDND1, MEF2A, KAT6A, LUC7L2,
STX16-NPEPL1, MARCKS, COG8, NEK8, MIR19A, NCOR1, SNORD2, SNORD54, UBE2G1, NFX1, GSDME, ZPBP2, MAK, NAMPT, H2BC8, DEGS1, DNAJB4, MYH11, ZNF296, DDX42, GRK2, MIR4526, MIR18A, VIRMA, ATP6V0A1,
RAB33A, GNPTG, ZNF143, GCSAM, GATAD2B, MIR4659A, CFLAR, TRIM41, CCNI, ADGRD1, ZBTB6, INO80C, ATR, ASB3, REL-DT, JADE1, BLK, ARHGAP10, TRMT1, PABPC4, ERCC1, RABGAP1L, RAB4B, CLASRP, SRSF3,
PSMC3IP, NAB2, TLR6, MRPS14, CCL5, LMO2, GLCCI1, DCP1A, ITGB7, WTAP, GADD45B, DUSP2, KLLN, DR1, STING1, EIF2D, SPAG5, GBE1, VCF2, HIVEP1, CPT1B, MYLIP, NME1-NME2, ORMDL3, FAM89B,
TMEM60, CREM, ERP29, FCRLA, TTI2, ARF4, LINC00273, GPBP1, MIR3175, ZNF267, TRIM38, TBC1D4, TICAM2, DNAJB2, CIPC, MBNL1-AS1, PYM1, NKIRAS1, SNRPC, MIR3648-1, RAB3A, POLI, RFX5, MYH15, VIM,
PTP4A1, MIA2, CLINT1, TMT1A, NR1D2, TRIM13, SCAND1, UCHL5, RPPH1, MIR1538, MCUB, MIR155, RAD51AP2, TAB3, MLEC, CKAP2, IER3, PVT1, MIR1286, TMCO1, ST6GALNAC4, ZNF335, EIF4E, BLNK, NR4A2,
ARHGEF2, POU2F1, FKBP15, NFAT5, ULK3, SLC25A53, PDXK, SLC25A23, FAM3C, PTPRC, DGKD, ZBTB45, STK17A, POLG, USP30, MTPN, UPF2, FXN, MIR128-1, H4C3, UBE2H, NEAT1, PTPN6, MIR3613, SLC16A10,
H4C4, SCRIB, ZFP36L1, MARCHF7, SQSTM1, MAP3K20, ACADM, TCEA1, PRRT2, CCL15, ZBTB40, CLEC7A, BTRC, LILRB4, MIR3191, DPP9, ZMPSTE24, HMGCL, ANP32B, PRND, MIOS, ZC3H4, SIRT1, GORASP2, OR6K3,
ILF3, TOR3A, LRRK2, TTF2, ZC3H10, SLC44A1, SEPTIN9, SNHG4, ZFP91, CHAMP1, NSUN3, STX10, DNM2, ATP2C1, LIPT1, YWHAH, CCR6, THSD1P1, FGF2, RHEB, KEAP1, LSM14B, ARHGAP42, MRPL40, RNF146,
ASXL1, SLC17A5, NOLC1, ERCC5, DLEU2, SCT, RBPJ, MAZ, CD164, CCDC126, RBM28, ITPK1-AS1, PDCL3, HMSD, PPP1R15A, MTF2, CPNE8, MIR766, FCER2, UBALD2, RB1, CDC73, ATF7IP, CPAP, NUP88,
MFSD2A, IST1, CALM1, MIR1260B, RNU4ATAC, LUZP6, MDH2, INTS1, SYNCRIP, SUB1, SGCA, ITM2B, PAK1IP1, TMED1, AMZ2P1, GPR132, COX16, ZNF341, SLC39A14, ATXN1, PCNP, SUPT4H1, DMTF1, NFE2L2, IFIT1,
OR7C2, ACTR3, MRPS18C, UBC, PPP1R3B, MIR1343, NPAS4, FOSB, TLE4, XRRA1, CFL1, GARS1, PPIL3, FBXW5, KMT2E-AS1, KLKP1, MCOLN2, MIR4437, CD68, TRAF4, GPR160, CEP63, DACT3, RPAIN, OGT,
LRR1, KBTBD8, KIF13A, CREB1, P2RY12, MRPL58, LINC00265, STYXL1, PLCL2, TMEM117, LRRC14B, RPL3, GEMIN7, SFI1, SEC14L1, INTS6, EIF3F, CYP1B1, PRSS27, PDCD1, EIF2S3, USP3, DRC8, TMEM116, H2AC8,
RPS7, RBBP5, PTEN, HIRA, RPL41, XTBD1, AICDA, DCLRE1B, HOOK2, VTRNA1-2, CPSF1, INO80B, APOLD1, NCOA3, PPP4R3A, CSK, CLEC2D, MIR628, RGS5, TOB1, PURB, CDK17, IL2RB, TLR7, MIA-RAB4B,
MIR4519, USPL1, NRXN3, MTERF4, VIPR1, RPL11, MDM2, EGR2, DUSP16, PARP1, BTG2, WDR74, TRAM1, SLC41A2, NAPA, C8G, MAST3, REEP5, TLR5, RFTN1, MAPK1, ZBTB4, ARID1A, ALCAM, CCNB1IP1,
CEP135, CDK13, SP2, NACA, ABCD2, NEDD9, PLEKHA4, DSTYK, SSBP1, TUBGCP6, ANKRD40, BAIAP2L1, USP4, PAXBP1, MRPL1, LRRC32, AURKAIP1, TIPARP, TPTE2P6, HLX, PICALM, SPCS2
